Organism: Mus musculus
Source: Mouse Genome Informatics, Mammalian Phenotype annotations of single-gene genotypes

Genes whose perturbation gives this phenotype (1):
- Fkbp4 (FK506 binding protein 4): Fkbp4<tm1Shou>/Fkbp4<tm1Shou> PMID:17142810

Phenotype: abnormal foreskin morphology
any structural anomaly of the loose fold of skin that covers the penis
Identifier: MP:0003553
Synonyms: abnormal prepuce morphology
Parent terms: is a abnormal penis morphology
